Phenotype: bipolar dendrite neuron
Species: Drosophila melanogaster
Database: FlyBase phenotype annotations (phenotypic class, or the anatomical structure affected)
Description: Sensory neuron with bipolar dendrites that grow in opposite directions without major side branches. These neurons are located inside the body and are often associated with muscles.
Identifier: FBbt:00005212
Parent terms: is a multidendritic neuron
Child terms with annotated genes: abdominal intersegmental bidendritic neuron isbp (1); abdominal ventral bipolar dendrite neuron vbd (1); dorsal bipolar neuron dbp (4)

Genes whose perturbation gives this phenotype (3):
- tin (tinman): tin<45> PMID:7925017; tin<346> PMID:7925017; tin<EC40> PMID:7925017
- ab (abrupt): ab<26> (somatic clone) PMID:15363393
- tup (tailup): tup<isl-1> (embryonic stage) PMID:9115734

Further genes annotated to more specific terms (6):
Oli insc amos heca numb spdo
